Organism: Homo sapiens
Source: Enrichr library Rummagene transcription factors
Set type: gene sets mined from supplementary tables of open-access papers
Resource: https://rummagene.com/

Genes (27):
ACTG1, ARPC1B, CCNG2, CSTB, DBNDD1, DPEP2, EIF4A3, FGR, HLA-DQB1, HLA-DQB2, IFI30, IL3RA, LFNG, LSP1, PFKL, PLEK, PPDPF, RHOB, SCIMP, SERTAD1, SIDT2, SLC25A5, SMIM14, SNX18, SPIB,
TRMT112, ZNF296

Gene list: PMC9454148-mmc2.pdf-4-HLA-AIER2 EGR1 KDM5D EGR1
Study: PMC9454148
